far
Homo sapiens, Harmonizome dataset GeneRIF Biological Term Annotations

Set type: biological term
Association: gene-biological term associations from literature-supported statements describing functions of genes
Measurement: association by literature curation

Genes (180):
CEP290, BST2, ZAR1, IL6, CBLIF, CXCR5, GATA4, MBL2, SCN1A, MIR155, AP2M1, AQP1, MALT1, SFRP1, MTHFR, PROP1, NGF, KHSRP, APOE, ZEB2, SDHD, NR3C2, PCA3, THY1, SELPLG,
IFNB1, CA2, GCH1, HLA-DRB1, ABCA4, CASP2, SRD5A2, GDF5, STXBP2, LCAT, ADIPOR1, CEACAM1, NOX4, RPGRIP1, PICK1, PDGFA, PBX1, LRRK2, P2RY12, P2RX7, PRKACA, NUCKS1, HMG20B, DPAGT1, TERT,
CNGB3, TCOF1, CFTR, SELP, HLA-G, SLC6A4, BDNF, CDKN1B, ZBTB16, BCL6, SMC1A, SLC52A3, IL21, SELL, CTCF, AZF1, BRCA2, LIMK1, DYSF, PPARG, ADORA1, GATA3, CNGA3, CDK4, FLNA,
PXT1, KIT, AGT, ISL1, RTN4, CASP6, LGALS3, FUBP1, IDH1, C9orf72, SLC28A1, RYR1, NR4A1, MMP12, CPT1A, HFE, CASP3, IL33R, USP22, IL2, GUSB, NR2C2, GALC, KCNQ3, IFNG,
CLCN5, APEX1, MUSK, TBC1D1, GNAS, ZNF804A, SIRT4, TGFB1, TCF3, CYP19A1, GATA5, FCGR1A, MPG, FKRP, MYB, FCGR2A, VHL, VKORC1, COL1A2, KIF4A, ACADM, NF1, ABCB1, HNF4A, NIPBL,
TET2, ZFYVE26, HP, MID1, NPAT, IGFBP4, ASS1, DLG4, PRKAR1A, PEX5, CASP8, TP53, SOX9, F5, NPPB, CYP2D6, ACE, ADRA2B, GJB2, SLC52A2, ABCC5, NEIL1, TMEM70, GHRHR, PTPRC,
MECP2, RTN3, GUCY2D, BAG3, APOBEC3G, SLC52A1, OTOF, CREBBP, CARM1, AMH, EGFR, GHRL, USP9X, AANAT, TGFB2, FLT4, BRCA1, REEP1, TUBA1A, COMT, B3GALT5, CD163, NR0B1, ALDH7A1, CCL2,
SELE, ESR1, ALOX5, LPAR4, RHD
